GO term: axon target recognition
Species: Bos taurus
Database: Gene Ontology annotations
Description: The process in which an axon recognizes and binds to a set of cells with which it may form stable connections.
Identifier: GO:0007412
Parent terms: is a cell communication; part of axonogenesis
Aspect: biological process
Evidence codes: IEA electronic annotation; ISS sequence or structural similarity

Genes annotated directly (2):
- FOXB1 (forkhead box B1): involved in, ISS; IEA
- STXBP1 (syntaxin binding protein 1): involved in, ISS
